Organism: Rattus norvegicus
Source: TISSUES (Jensen lab), knowledge channel; confidence from 1 to 5
Aspect: BrendaTissueOBO

Genes annotated directly: confidence 4, UniProtKB-RC (5):
- Abcc8 (ATP binding cassette subfamily C member 8)
- Bgn (biglycan)
- Nos2 (nitric oxide synthase 2)
- Hmmr (hyaluronan-mediated motility receptor)
- Agtr1a (angiotensin II receptor, type 1a)

Further genes annotated to more specific terms (9):
- Ereg (epiregulin)
- S1pr2 (sphingosine-1-phosphate receptor 2)
- P2ry6 (pyrimidinergic receptor P2Y6)
- Pln (phospholamban)
- Fkbp1a (FKBP prolyl isomerase 1A)
- Camk2g (calcium/calmodulin-dependent protein kinase II gamma)
- Gpr176 (G protein-coupled receptor 176)
- Slc8a1 (solute carrier family 8 member A1)
- F2r (coagulation factor II (thrombin) receptor)

Term: vascular smooth muscle
Identifier: BTO:0001431
Parent terms: is a smooth muscle; part of vascular system
Child terms with annotated genes: aortic smooth muscle (9)
